Organism: Rattus norvegicus
Source: Gene Ontology annotations
Aspect: biological process
Evidence codes: IDA direct assay

Genes annotated directly (1):
- Adora1 (adenosine A1 receptor): involved in, IDA PMID:15024061

GO term: positive regulation of nucleoside transport
Any process that activates or increases the frequency, rate or extent of the directed movement of a nucleoside into, out of or within a cell, or between cells, by means of some agent such as a transporter or pore.
Identifier: GO:0032244
Synonyms: up regulation of nucleoside transport; up-regulation of nucleoside transport; upregulation of nucleoside transport
Parent terms: is a positive regulation of nucleobase-containing compound transport; is a regulation of nucleoside transport
Regulates: positively regulates nucleoside transport
